Organism: Homo sapiens
Source: Enrichr library DGIdb Drug Targets 2024
Set type: protein targets of a drug or compound
Resource: https://dgidb.org/

Genes (14):
DRD4, DRD3, HSD17B10, DRD1, CYP1A2, VDR, MAPT, CYP2D6, TP53, DRD2, DRD5, AR, CALY, EHMT2

Gene list: APOMORPHINE
